Gene set: extended
Species: Homo sapiens
Database: Harmonizome dataset GeneRIF Biological Term Annotations
Set type: biological term
Association: gene-biological term associations from literature-supported statements describing functions of genes
Measurement: association by literature curation

Genes (273):
ABCA12, ABCG2, ABL1, ACE, ACTN4, ADORA2A, AGTR1, AGXT, AHSP, ALB, ALG2, ANKRD30A, APOA5, APOE, APP, ASPM, ATF4, ATR, B4GALT1, BCAR4, BCHE, BCL2L1, BRCA1, C2, C3,
C5AR2, CA2, CACNB1, CALCA, CALM1, CANT1, CAPN2, CASP1, CCL21, CD209, CD247, CD274, CDH1, CDK4, CDKN1A, CDKN1B, CDKN2A, CDT1, CFB, CGB3, CLIC1, COL12A1, COMT, COTL1, CR1,
CREB1, CRP, CSF1R, CSNK2A1, CST3, CTCF, CTCFL, CTLA4, CTSK, CXCL12, CXCR4, CYP2C19, CYP2R1, DHH, DICER1, DMD, DPF2, DPP4, EDN1, EFHC2, EGF, EGFR, EHMT1, EHMT2, EP300,
EPO, ERLIN2, ESYT1, ESYT2, ESYT3, F10, F2, F5, F8, F9, FCGR1A, FGA, FGF3, FMR1, FOXP3, FXN, FYB1, GAB1, GABRA2, GABRG1, GAST, GFER, GJB2, GJB6, GJC1,
GLRA1, GNB3, GNE, GPI, GSTA1, GTF2H2, GTF2H5, H1-4, HBA1, HBA2, HIF1A, HJV, HLA-A, HLA-B, HLA-DPB1, HLA-DRB1, HLA-DRB3, HOXB13, HRAS, HSF1, HSPD1, HTRA2, ICAM3, IER3, IFNL3,
IGF1, IL10, IL17A, IL17RA, IL1B, IL2, IL20, IL21, IL24, IL6, IL7, ILDR1, ITGA2B, ITGAL, ITGB1, ITGB2, ITGB3, JAG1, KCNQ1, KDR, KIF1C, KLF1, KLK3, KMT2A, LAMC1,
LCT, LDLR, LEPR, LGALS1, LST1, LTA, LTB4R, MAP2K1, MAP4, MAPK14, MAPT, MARS1, MC4R, MDC1, MDM2, MED1, MET, MICA, MICB, MIR133B, MIR206, MIR93, MMP12, MMUT, MSH2,
MUC17, MYBPC3, MYH9, MYO6, N4BP2, NBN, NCF2, NDC80, NEDD4, NEFL, NLRP1, NLRP3, NOS2, NPHP3, NPM1, OPRM1, ORAI1, OXT, PCP4, PCSK9, PDCD6IP, PI3, PIN4, PKD1, PLK1,
POU4F3, POU5F1, PPARGC1A, PRPF31, PRSS16, PTPRM, RAB23, RAB7A, RAD51, RARA, RASSF5, RBBP7, RECQL5, RET, RIGI, ROR2, RSPH9, RUNX1, RUNX1T1, RYR1, RYR2, SCGN, SDHA, SELE, SELP,
SELPLG, SERPINA1, SFTPD, SIL1, SLC18A2, SLC6A1, SLC6A4, SLC9B2, SMN2, SNCA, SNX10, SNX11, SOD1, SPECC1L, SPECC1L-ADORA2A, SPINK5, STIM1, STXBP2, SULT2A1, SUMO1, TAF5, TAP1, TAP2, TARDBP, TERT,
TGFBR2, TH, TLR4, TNF, TNFAIP3, TNFRSF1A, TNFSF13B, TNNI3, TP53, TP73, TRRAP, TSC2, TTR, U2AF2, UBC, UBE2D3, UBE2E1, UBE2N, USF1, VEGFA, VHL, VPS35, YWHAG
